# TG(18:0/18:3(6Z,9Z,12Z)/20:5(5Z,8Z,11Z,14Z,17Z))

Organism: Homo sapiens
Source: Harmonizome dataset HMDB Metabolites of Enzymes
Set type: metabolite
Association: protein-metabolite associations by manual literature curation
Measurement: association by literature curation

Genes (34):
- CPT1A (carnitine palmitoyltransferase 1A)
- PNLIPRP2 (pancreatic lipase related protein 2 (gene/pseudogene))
- APOB (apolipoprotein B)
- LIPF (lipase F, gastric type)
- APOA4 (apolipoprotein A4)
- APOA5 (apolipoprotein A5)
- DGAT2 (diacylglycerol O-acyltransferase 2)
- CD36 (CD36 molecule (CD36 blood group))
- APOC3 (apolipoprotein C3)
- APOE (apolipoprotein E)
- PNPLA3 (patatin like domain 3, 1-acylglycerol-3-phosphate O-acyltransferase)
- LIPG (lipase G, endothelial type)
- MTTP (microsomal triglyceride transfer protein)
- MOGAT1 (monoacylglycerol O-acyltransferase 1)
- CPT2 (carnitine palmitoyltransferase 2)
- LPL (lipoprotein lipase)
- LIPC (lipase C, hepatic type)
- PNLIPRP1 (pancreatic lipase related protein 1)
- CES1 (carboxylesterase 1)
- MOGAT2 (monoacylglycerol O-acyltransferase 2)
- MGLL (monoglyceride lipase)
- CEL (carboxyl ester lipase)
- PLB1 (phospholipase B1)
- CETP (cholesteryl ester transfer protein)
- CPT1B (carnitine palmitoyltransferase 1B)
- LIPA (lipase A, lysosomal acid type)
- P4HB (prolyl 4-hydroxylase subunit beta)
- LIPE (lipase E, hormone sensitive type)
- PNLIP (pancreatic lipase)
- DGAT1 (diacylglycerol O-acyltransferase 1)
- PNPLA4 (patatin like domain 4, phospholipase and triacylglycerol lipase)
- SLC27A1 (solute carrier family 27 member 1)
- APOA1 (apolipoprotein A1)
- MOGAT3 (monoacylglycerol O-acyltransferase 3)

Link: http://www.hmdb.ca/metabolites/HMDB45123
